Organism: Homo sapiens
Source: Rat Genome Database disease ontology annotations
Evidence codes: IAGP association of genotype and phenotype

Genes annotated directly (1):
- ZNF687 (zinc finger protein 687): IAGP from ClinVar; IAGP from OMIM; IAGP from ClinVar PMID:17576681; 2 more

Disease: Paget disease of bone 6
A Paget's disease of bone that is characterized by adult onset of bone pain associated with polyostotic bone lesions primarily affecting the axial skeleton and that has material basis in heterozygous mutation in the ZNF687 gene on chromosome 1q21.
Identifier: DOID:0081369
Synonyms: Paget's disease of bone 6; PDB6; ZNF687-related condition
Parent terms: is a autosomal dominant disease; is a Paget disease of bone
